PMC7063117 F3
Homo sapiens, Enrichr library PFOCR Pathways 2023

Study: PMC7063117
Set type: genes read from a pathway figure of a published paper
Resource: https://pfocr.wikipathways.org/

Genes (18):
AK1, APC, CBL, CCN4, EGFR, ERG, GSK3B, JUN, LRP5, LRP6, MYC, NFATC1, PDCD4, RUNX2, SCD, SRC, TAB2, TRAF6
